peptidyl-histidine dioxygenase activity
Canis lupus familiaris, Gene Ontology annotations

Catalysis of the reaction: L-histidyl-[protein] + 2-oxoglutarate + O2 = (3S)-3-hydroxy-L-histidyl-[protein] + succinate + CO2.

Identifier: GO:0036139
Synonyms: protein-L-histidine (3S)-3-hydroxylase
Parent terms: is a 2-oxoglutarate-dependent dioxygenase activity; is a catalytic activity, acting on a protein
Aspect: molecular function
Evidence codes: IBA biological aspect of ancestor; IEA electronic annotation

Genes annotated directly (3):
- RIOX2 (ribosomal oxygenase 2): enables, IEA
- HIF1AN (hypoxia inducible factor 1 subunit alpha inhibitor): enables, IBA; IEA
- RIOX1 (ribosomal oxygenase 1): enables, IEA
